microRNA family (representative): cel-miR-240-5p
Species: Caenorhabditis elegans
Database: TargetScan Worm 6.2
Method: predicted from conserved seed matches in 3' UTRs; 8mer sites are usually the strongest, then 7mer-m8 and 7mer-A1

Predicted targets with a conserved site (36):
acy-3 akap-1 bam-2 C01C10.2 C03H12.1 C06A6.2 C34F6.7 ddr-2 F49E2.5 gdi-1 glh-2 icd-1 inx-1 lag-1 leo-1 let-522 orc-2 plpp-1.1 pmp-3 ppm-1.G pqn-20 R07B1.9 R11F4.3 R11H6.2 rap-1
rga-4 ruvb-2 skn-1 slt-1 sue-1 tmd-2 tomm-20 vha-3 Y49G5B.1 Y61A9LA.1 ztf-26
